Organism: Homo sapiens
Source: Enrichr library ARCHS4 TFs Coexp
Set type: genes whose expression correlates most with the named gene across public RNA-seq samples
Resource: http://amp.pharm.mssm.edu/archs4

Genes (299):
ABAT, ABCA2, ABR, ADAM11, ADAM22, ADCY1, ADGRB1, ADGRB2, ADGRL1, ADORA1, AGAP1, AGAP2, AJAP1, AK5, ANK2, ANKRD24, APBA1, APBA2, APBB1, APC2, APLP1, ARHGDIG, ARHGEF25, ARHGEF4, ARHGEF9,
ASPNAT, ASTN1, ATP1A2, ATP1A3, ATP1B2, ATP2B2, ATP2B3, ATP9A, B3GAT1, B4GAT1, BAALC, BMERB1, BRSK1, BRSK2, BSN, C14orf132, CA11, CABP1, CACNG3, CACNG7, CADM2, CADM3, CADM4, CALM1, CALM3,
CALY, CAMK2A, CAMK2B, CAMK2N1, CAMKK2, CASKIN1, CCK, CDK5R2, CELF3, CEND1, CERS1, CHD5, CHN1, CHRM1, CLIP2, CLIP3, CLSTN1, CLSTN3, CNKSR2, CNTN1, CNTNAP1, CORO2B, CPLX1, CPLX2, CRTC1,
CSPG5, CTIF, CTNNA2, CTNND2, DAAM2, DCLK1, DCLK2, DDN, DIRAS1, DIRAS2, DKK3, DLG2, DLG4, DLGAP1, DLGAP3, DNAJC6, DNM1, DOCK3, DRP2, DTNA, ENC1, ENHO, ENO2, EPB41L1, FAIM2,
FAM131B, FAM163B, FAM168A, FAM219A, FRMPD4, FRRS1L, GABBR2, GABRA1, GABRD, GABRG1, GALNT17, GAS7, GDI1, GNAO1, GNG7, GPR158, GPR37L1, GPRC5B, GRIN1, GRIN2A, GRIN2C, GRM5, HCN2, HPCA, HPCAL4,
HSPA12A, IDS, IQSEC2, IQSEC3, JPH3, JPH4, KALRN, KBTBD11, KCNA1, KCNA2, KCNC2, KCNH1, KCNH3, KCNJ10, KCNJ4, KCNJ9, KCNQ2, KCNS1, KCNT1, KIAA0513, KIAA1549L, KIF1A, KIF1B, KIF3C, KIF5A,
KIF5C, KNDC1, LGI3, LMTK3, LONRF2, LRRC4B, LRTM2, LYNX1, MAG, MAP1A, MAP2, MAP3K10, MAPK4, MAPK8IP1, MAPK8IP2, MAPRE3, MAPT, MCF2L, MGAT5B, MPPED1, MT3, MTSS2, MTURN, MYO5A, MYT1L,
NAPB, NCAM1, NCDN, NCS1, NDFIP1, NDRG2, NDRG4, NFASC, NGEF, NLGN2, NMNAT2, NPTXR, NRGN, NRXN2, NSG2, NTRK3, NYAP1, OLFM1, OPCML, PACSIN1, PALM, PAQR6, PCDHGC3, PCDHGC5, PDZD4,
PGBD5, PHF24, PHYHIP, PIANP, PIP4K2B, PITPNM3, PLEKHB1, PNMA2, PNMA8B, PPFIA4, PPP2R2C, PREPL, PRKAR1B, PRRT2, PSD, PSD2, PSD3, PTGDS, PTPN5, RAB3A, RAB6B, RAP1GAP, RAPGEF4, RAPGEF5, RASGRF1,
RBFOX1, RCAN2, RIMS3, RIMS4, RP5-1187M17.10, RPH3A, RTN3, RUNDC3A, SCAMP5, SCD5, SCN2A, SCN2B, SCN3B, SCN8A, SEPTIN3, SEPTIN4, SEPTIN5, SEPTIN8, SHC3, SLC12A5, SLC17A7, SLC1A2, SLC22A17, SLC25A23, SLC6A17,
SLC6A7, SLC8A2, SMIM10L2A, SNAP25, SNAP91, SNCB, SNPH, SPARCL1, SPTAN1, SPTBN4, SRCIN1, ST8SIA3, STMN3, STX1A, STX1B, STXBP1, SULT4A1, SV2A, SV2B, SYN1, SYN2, SYNGR1, SYP, SYT1, SYT11,
TAFA5, TEF, THRA, TMEM130, TMEM151A, TMEM151B, TMEM178A, TMEM59L, TMOD2, TPPP, TRIM2, TRIM9, TSPAN7, TTBK1, TUBB4A, UNC13A, UNC5A, VAMP2, VSNL1, VXN, WASF3, YWHAG, YWHAH, ZNF365

Gene list: ARNT2 human tf ARCHS4 coexpression
